# 7SK snRNA binding

Organism: Homo sapiens
Source: miEAA, miRPathDB GO Molecular function mature

microRNAs (13):
- hsa-miR-548ar-3p
- hsa-miR-548ax
- hsa-miR-16-5p
- hsa-miR-29c-3p
- hsa-miR-503-5p
- hsa-miR-6765-5p
- hsa-miR-1252-3p
- hsa-miR-95-5p
- hsa-miR-548a-3p
- hsa-miR-3188
- hsa-miR-548ao-5p
- hsa-miR-2467-5p
- hsa-miR-548e-3p
